decreased rDNA copy number during vegetative growth
Schizosaccharomyces pombe, PomBase single-locus phenotype annotations

A physical cellular phenotype observed in the vegetative growth phase of the life cycle in which the number of ribosomal DNA (rDNA) repeats present in the rDNA arrays on chromosome III is significantly lower than the range in wild type cells.

Identifier: FYPO:0006494
Synonyms: decreased copy number of rDNA repeats; decreased ribosomal DNA copy number during vegetative growth
Parent terms: is a abnormal rDNA copy number
Child terms with annotated genes: stably decreased rDNA copy number during vegetative growth (1)

Genes whose perturbation gives this phenotype (10):
- cbf11 (DNA-binding transcription factor, CBF1/Su(H)/LAG-1 family Cbf11): cbf11delta (deletion, gel electrophoresis) PMID:38482739
- crb2 (DNA repair protein): crb2delta (deletion, gel electrophoresis) PMID:19205745
- dbl2 (DNA recombination protein Dbl2): dbl2delta (deletion, Electrophoretic mobility shift assay data) PMID:40594858
- fbh1 (DNA helicase I, ubiquitin ligase F-box adaptor Fbh1): fbh1delta (deletion, Electrophoretic mobility shift assay data) PMID:40594858
- mrc1 (claspin): mrc1delta (deletion, gel electrophoresis) PMID:19205745
- rad3 (ATR checkpoint kinase Rad3): rad3-A2217V (amino_acid_mutation, Not assayed or wild type, gel electrophoresis) PMID:19205745
- rqh1 (RecQ type DNA helicase Rqh1): rqh1delta (deletion, gel electrophoresis) PMID:14528010
- slx1 (structure-specific endonuclease catalytic subunit Slx1): slx1delta (deletion, gel electrophoresis) PMID:14528010
- srs2 (UvrD subfamily ATP-dependent DNA helicase): srs2delta (deletion, gel electrophoresis) PMID:19205745
- tor1 (TORC2 serine/threonine protein kinase Tor1): tor1delta (deletion, quantitative PCR) PMID:41258116

Further genes annotated to more specific terms (1):
- dcr1 (dicer)
